Signature: Leukemia_Bhojwani06_20genes
Species: Homo sapiens
Database: GeneSigDB
Description: Table 2. List of the top 20 genes identified in a matched-pair analysis differentially expressed between initial diagnosis and relapse (32 precursor B-ALL)
Tissue: Leukemia
Study organism: Human
Platform: affy_U133A
Source paper: PMID 16822902, Table21

Genes (17):
- ATP5MJ (ATP synthase membrane subunit j)
- BCL7A (BAF chromatin remodeling complex subunit BCL7A)
- C6orf62 (chromosome 6 open reading frame 62)
- COX7C (cytochrome c oxidase subunit 7C)
- DDX52 (DExD-box helicase 52)
- DUSP6 (dual specificity phosphatase 6)
- F2R (coagulation factor II thrombin receptor)
- HRK (harakiri, BCL2 interacting protein)
- NDUFS5 (NADH:ubiquinone oxidoreductase subunit S5)
- PDHA1 (pyruvate dehydrogenase E1 subunit alpha 1)
- PRDM4 (PR/SET domain 4)
- PTTG1 (PTTG1 regulator of sister chromatid separation, securin)
- RPLP1 (ribosomal protein lateral stalk subunit P1)
- RPS21 (ribosomal protein S21)
- RPS24 (ribosomal protein S24)
- S1PR1 (sphingosine-1-phosphate receptor 1)
- UBE2V1 (ubiquitin conjugating enzyme E2 V1)
